Relations of Homo sapiens ANKRD36BP1 in curated interaction databases, through Pathway Commons

ANKRD36BP1 interacts with APP (BioGRID) [PMID 21832049]; CDR2 (IntAct/BioGRID) [PMID 25416956]; FBXO7 (BioGRID) [PMID 27503909]; FSBP (IntAct/BioGRID) [PMID 25416956]; GOLGA2 (IntAct/BioGRID) [PMID 25416956]; HOOK2 (IntAct/BioGRID) [PMID 25416956]; KRT13 (IntAct/BioGRID) [PMID 25416956]; KRT15 (IntAct/BioGRID) [PMID 16189514, 25416956]; KRT20 (IntAct/BioGRID) [PMID 16189514]; KRT31 (IntAct/BioGRID) [PMID 25416956]; KRT38 (IntAct/BioGRID) [PMID 25416956]; KRT40 (IntAct/BioGRID) [PMID 25416956]; KRTAP10-7 (IntAct/BioGRID) [PMID 25416956]; LZTS2 (IntAct/BioGRID) [PMID 25416956]; PNMA1 (IntAct/BioGRID) [PMID 25416956]; RAD54B (BioGRID) [PMID 25416956]; SKP1 (IntAct/BioGRID) [PMID 25416956]; TRAF2 (IntAct/BioGRID) [PMID 16189514, 25416956]; TRIM23 (IntAct/BioGRID) [PMID 25416956]; USHBP1 (IntAct/BioGRID) [PMID 25416956]; VIRMA (BioGRID) [PMID 29507755].